Lisinopril Action Pathway
Mus musculus, PathWhiz, Enrichment Map gene sets

Identifier: PW000228
Note: members projected from human orthologs

Genes (2):
Ace Agt
